Disease: glucocorticoid deficiency 1
Species: Rattus norvegicus
Database: Alliance of Genome Resources disease annotations
Description: A familial glucocorticoid deficiency that has material basis in homozygous or compound heterozygous mutation in the gene encoding melanocortin-2 receptor, which is also referred to as adrenocorticotropin receptor, on chromosome 18p11.
Identifier: DOID:0080621
Synonyms: ACTH resistance; adrenal unresponsiveness to ACTH; familial glucocorticoid deficiency 1; FGD1; GCCD1
Parent terms: is a autosomal recessive disease; is a familial glucocorticoid deficiency; is a steroid inherited metabolic disorder; is a Adrenal Insufficiency
Evidence codes: IEA electronic annotation

Associated genes (1):
- Mc2r (melanocortin 2 receptor): implicated via orthology, IEA based on MC2R (Hsa)
